Transcription factor: HOP1 (Hop1p)
Species: Saccharomyces cerevisiae
Database: TFLink, small- and large-scale evidence

Targets (124):
ADE1, ADE13, AIM29, ALG12, APQ13, ARC18, ARV1, ATC1, ATG10, ATX1, AVT1, AXL1, BCK2, BIK1, BLI1, BNA1, BUD14, CBP6, CDC15, CDC50, CIS1, CIT3, CKB1, CMC1, COQ3,
COX7, COX8, CSI2, CTM1, DCP2, ELO2, EMC6, FRS2, FUS2, GAT1, GET1, GEX1, GPI11, HIS4, HO, HPC2, HPR1, HSK3, ICL2, INM1, ISW1, JAC1, KAP122, KIN3, LEU2,
LSB3, LTO1, LYS9, MAK16, MCH2, MCX1, MDE1, MDH2, MEP3, MIC27, MLS1, MRI1, MRPL38, MRS4, MRX10, MSN5, MSO1, MTW1, MXR2, OCA4, OSH7, OST4, PAT1, PAU6, PAU7,
PCK1, PER1, PES4, PEX22, PLN1, POF1, PRM9, PUG1, RAD18, RFC2, RGI2, RIF1, RNQ1, ROG3, ROM2, RRG8, RRP6, RRP7, RSB1, RTG3, SAC6, SCW11, SDC1, SEC2, SEO1,
SET6, SFT2, SIS2, SMC1, SPO71, SRB8, SRO77, SRP101, TOG1, TPO1, TRK1, TRM13, TRS33, TRX3, TY1A-ER2, TY1A-JR1, TY1A-MR1, TY1B-ER2, TY1B-JR1, TY1B-MR1, VBA3, VHR1, VTC2, WWM1
